Organism: Rattus norvegicus
Source: Gene Ontology annotations
Aspect: biological process
Evidence codes: IDA direct assay; IEA electronic annotation; IEP expression pattern; ISO sequence orthology; ISS sequence or structural similarity

Genes annotated directly (6):
- Appl2 (adaptor protein, phosphotyrosine interacting with PH domain and leucine zipper 2): involved in, IEA; ISO
- Atp5f1b (ATP synthase F1 subunit beta): involved in, IEP PMID:9163327
- Mb (myoglobin): involved in, IEP PMID:3784148
- Prkaa1 (protein kinase AMP-activated catalytic subunit alpha 1): involved in, IDA PMID:21945600
- Saxo1 (stabilizer of axonemal microtubules 1): involved in, ISO
- Saxol1 (stabilizer of axonemal microtubules like 1): involved in, ISS

GO term: cold acclimation
Any process that increases freezing tolerance of an organism in response to low, nonfreezing temperatures.
Identifier: GO:0009631
Parent terms: is a response to cold
